Transcription factor: Ascl1 (achaete-scute family bHLH transcription factor 1) (part 1 of 3)
Species: Mus musculus
Database: TFLink, small- and large-scale evidence

Targets (10370):
1110004F10Rik, 1600014C23Rik, 1700001O22Rik, 1700010I14Rik, 1700020L13Rik, 1700020N01Rik, 1700056E22Rik, 1700064H15Rik, 1700069L16Rik, 1700113H08Rik, 1810010H24Rik, 1810024B03Rik, 1810049J17Rik, 1810062G17Rik, 2010315B03Rik, 2210016L21Rik, 2310022A10Rik, 2310033P09Rik, 2310061I04Rik, 2410002F23Rik, 2410137M14Rik, 2610021A01Rik, 2810021J22Rik, 3110001I22Rik, 3110082J24Rik,
3830408C21Rik, 4833439L19Rik, 4921504E06Rik, 4930404H24Rik, 4930444P10Rik, 4930447C04Rik, 4930503L19Rik, 4930519P11Rik, 4930522L14Rik, 4930550C14Rik, 4930558K02Rik, 4930579F01Rik, 4931429L15Rik, 4932414N04Rik, 4933402D24Rik, 4933406P04Rik, 4933407L21Rik, 4933424G06Rik, 4933427D14Rik, 4933430I17Rik, 5730596B20Rik, 6330409D20Rik, 6430548M08Rik, 6430550D23Rik, 6820408C15Rik,
7530416G11Rik, 9030612E09Rik, 9130213A22Rik, 9130230L23Rik, 9330159F19Rik, 9430015G10Rik, 9530068E07Rik, A130051J06Rik, A2m, A330017A19Rik, A430033K04Rik, A530084C06Rik, A630076J17Rik, A730015C16Rik, A830005F24Rik, A930002H24Rik, A930003A15Rik, A930004D18Rik, A930009A15Rik, A930033H14Rik, AA474408, Aaas, Aacs, Aagab, Aak1,
Aamdc, Aamp, Aanat, Aars2, Aasdh, Aasdhppt, Aatf, Aatk, Abat, Abca1, Abca12, Abca14, Abca17, Abca2, Abca3, Abca4, Abca5, Abca7, Abca8b, Abca9, Abcb10, Abcb1b, Abcb4, Abcb6, Abcb7,
Abcb8, Abcb9, Abcc1, Abcc10, Abcc4, Abcc5, Abcc9, Abcd2, Abcd4, Abce1, Abcf1, Abcf2, Abcf3, Abcg1, Abcg2, Abhd10, Abhd11, Abhd12, Abhd13, Abhd14a, Abhd14b, Abhd15, Abhd16a, Abhd17a, Abhd17b,
Abhd17c, Abhd18, Abhd2, Abhd3, Abhd4, Abhd5, Abhd6, Abhd8, Abi2, Abi3, Abitram, Abl1, Abl2, Ablim1, Ablim2, Abr, Abraxas1, Abraxas2, Abt1, Abtb1, Abtb2, Abtb3, Acaa1a, Acaa2, Acaca,
Acacb, Acad10, Acad11, Acad9, Acadm, Acads, Acadsb, Acadvl, Acap2, Acap3, Acat2, Acbd3, Acbd4, Acbd5, Acbd6, Acbd7, Accs, Acd, Ace, Acer2, Acer3, Ache, Acin1, Ackr3, Acly,
Aco2, Acot1, Acot11, Acot12, Acot13, Acot2, Acot7, Acot8, Acot9, Acox2, Acox3, Acp1, Acp2, Acp5, Acsbg1, Acsf2, Acsf3, Acsl1, Acsl3, Acsl4, Acsl6, Acsm5, Acss3, Actb, Actc1,
Actg1, Actl6a, Actn1, Actn3, Actn4, Actr1a, Actr1b, Actr2, Actr3, Actr3b, Actr5, Actr6, Actrt3, Acvr1c, Acvr2a, Acvr2b, Acy1, Acy3, Adam10, Adam11, Adam12, Adam15, Adam17, Adam19, Adam2,
Adam22, Adam33, Adam9, Adamts1, Adamts10, Adamts12, Adamts13, Adamts14, Adamts16, Adamts17, Adamts18, Adamts2, Adamts4, Adamts6, Adamts7, Adamts8, Adamts9, Adamtsl1, Adamtsl2, Adamtsl3, Adamtsl4, Adamtsl5, Adarb1, Adarb2, Adat1,
Adck1, Adck2, Adck5, Adcy10, Adcy2, Adcy3, Adcy5, Adcy8, Adcy9, Adcyap1r1, Add1, Add3, Adgb, Adgra1, Adgra2, Adgrb1, Adgrb2, Adgrb3, Adgrf2, Adgrf3, Adgrg1, Adgrg2, Adgrg6, Adgrl1, Adgrl2,
Adgrl3, Adgrv1, Adhfe1, Adi1, Adig, Adipor1, Adipor2, Adk, Adnp, Adnp2, Ado, Adora2b, Adpgk, Adprh, Adprhl1, Adprm, Adprs, Adra1a, Adra1b, Adra1d, Adra2b, Adrb1, Adrb2, Adrm1, Adsl,
Adss2, Aebp1, Aen, Afap1, Afdn, Aff1, Aff4, Afg1l, Afg2a, Afg3l1, Afg3l2, Afmid, Afp, Aftph, Aga, Agap1, Agap2, Agap3, Agbl2, Agbl3, Agbl5, Agfg1, Agfg2, Agk, Agl,
Agmo, Ago1, Ago2, Ago3, Agpat3, Agpat4, Agpat5, Agps, Agr3, Agrn, Agt, Agtpbp1, Agtr1b, Agtrap, Agxt, Ahctf1, Ahcyl1, Ahcyl2, Ahdc1, Ahi1, Ahsa1, Ahsa2, AI854703, AI987944, Aida,
Aif1l, Aifm2, Aifm3, Aig1, Aimp1, Aimp2, Aire, Ajm1, Ajuba, Ak1, Ak2, Ak3, Ak6, Ak8, Ak9, Akain1, Akap1, Akap10, Akap11, Akap12, Akap13, Akap17b, Akap5, Akap6, Akap7,
Akap8, Akap9, Akip1, Akirin1, Akirin2, Akna, Akr1a1, Akr1b1, Akr1b10, Akr1b8, Akr1c19, Akr1e1, Akr7a5, Akt1, Akt1s1, Akt2, Aktip, Alas1, Alcam, Aldh16a1, Aldh18a1, Aldh1a2, Aldh1b1, Aldh1l2, Aldh2,
Aldh3a1, Aldh3a2, Aldh3b1, Aldh3b3, Aldh4a1, Aldh6a1, Aldh7a1, Aldh9a1, Aldoa, Aldob, Aldoc, Alg1, Alg11, Alg12, Alg14, Alg2, Alg3, Alg5, Alg6, Alg8, Alk, Alkbh2, Alkbh3, Alkbh4, Alkbh5,
Alkbh6, Alkbh7, Alms1, Alox12b, Aloxe3, Alpl, Als2cl, Alyref, Alyref2, Ambra1, Amd1, Amdhd1, Amdhd2, Amer1, Amer2, Amer3, Amigo1, Amigo3, Ammecr1l, Amot, Amotl1, Amotl2, Ampd2, Ampd3, Amph,
Amt, Amz1, Amz2, Anapc10, Anapc11, Anapc13, Anapc15, Anapc16, Anapc2, Anapc4, Anapc5, Anapc7, Angel1, Angel2, Angpt1, Angpt2, Angpt4, Angptl1, Angptl2, Angptl4, Ank1, Ank2, Ank3, Ankef1, Ankfy1,
Ankhd1, Ankib1, Ankle2, Ankmy2, Ankra2, Ankrd10, Ankrd12, Ankrd13a, Ankrd13c, Ankrd13d, Ankrd16, Ankrd17, Ankrd2, Ankrd23, Ankrd24, Ankrd27, Ankrd28, Ankrd34a, Ankrd34b, Ankrd34c, Ankrd35, Ankrd37, Ankrd40, Ankrd44, Ankrd46,
Ankrd52, Ankrd54, Ankrd6, Ankrd9, Anks1, Anks1b, Anks3, Anks6, Ankzf1, Anln, Ano1, Ano10, Ano3, Ano4, Ano5, Ano6, Ano7, Ano9, Anp32a, Anp32b, Antkmt, Antxr2, Anxa2, Anxa3, Anxa4,
Anxa5, Anxa9, Aopep, Aox1, Ap1ar, Ap1b1, Ap1g1, Ap1m1, Ap1s1, Ap1s2, Ap2a1, Ap2a2, Ap2b1, Ap2m1, Ap2s1, Ap3b1, Ap3b2, Ap3d1, Ap3m1, Ap3m2, Ap3s2, Ap4e1, Ap4m1, Ap5b1, Ap5m1,
Ap5s1, Ap5z1, Apba1, Apba2, Apba3, Apbb1, Apbb2, Apbb3, Apc, Apc2, Apela, Apex1, Apex2, Aph1a, Aph1c, Api5, Apip, Aplnr, Apmap, Apobec1, Apobec2, Apobec3, Apoc1, Apod, Apom,
Apoo, App, Appl1, Appl2, Aqp1, Aqp7, Aqp9, Araf, Arap1, Arap2, Arb2a, Arc, Arcn1, Areg, Arf1, Arf3, Arf4, Arf6, Arfgap1, Arfgap2, Arfgap3, Arfgef1, Arfip1, Arfip2, Arfrp1,
Arg1, Arglu1, Arhgap1, Arhgap11a, Arhgap12, Arhgap17, Arhgap18, Arhgap19, Arhgap20, Arhgap21, Arhgap22, Arhgap23, Arhgap24, Arhgap25, Arhgap26, Arhgap28, Arhgap29, Arhgap30, Arhgap31, Arhgap32, Arhgap35, Arhgap39, Arhgap4, Arhgap42, Arhgap44,
Arhgap6, Arhgap8, Arhgdia, Arhgdig, Arhgef1, Arhgef10, Arhgef10l, Arhgef12, Arhgef16, Arhgef18, Arhgef19, Arhgef2, Arhgef26, Arhgef28, Arhgef37, Arhgef39, Arhgef40, Arhgef6, Arhgef7, Arhgef9, Arid1a, Arid3a, Arid3b, Arid4a, Arid4b,
Arid5a, Arih1, Arih2, Ark2c, Ark2n, Arl1, Arl10, Arl14ep, Arl15, Arl16, Arl2, Arl2bp, Arl3, Arl4a, Arl4c, Arl4d, Arl5b, Arl5c, Arl6, Arl6ip1, Arl6ip4, Arl6ip5, Arl6ip6, Arl8a, Arl8b,
Armc1, Armc10, Armc5, Armc6, Armc8, Armc9, Armcx1, Armcx2, Armh3, Armh4, Arnt, Arnt2, Arpc1a, Arpc2, Arpc3, Arpc4, Arpc5, Arpc5l, Arpin, Arpp21, Arrb1, Arrb2, Arrdc1, Arrdc3, Arrdc4,
Arsa, Arsb, Arsg, Arsi, Arsk, Art1, Art5, Arv1, Arvcf, Arx, Asah1, Asap1, Asb1, Asb10, Asb13, Asb15, Asb2, Asb3, Asb4, Asb6, Asb7, Ascc1, Ascc2, Ascc3, Ascl1,
Ascl4, Asf1a, Asf1b, Ash2l, Asic2, Asic4, Asic5, Asl, Asns, Asnsd1, Aspa, Aspdh, Asph, Asphd1, Aspscr1, Asrgl1, Ass1, Aste1, Astl, Astn1, Astn2, Asxl1, Asxl2, Atad1, Atad2,
Atad2b, Atad3a, Atad5, Atat1, Atcay, Atf1, Atf2, Atf4, Atf5, Atf6b, Atf7ip, Atg10, Atg101, Atg12, Atg13, Atg14, Atg16l1, Atg16l2, Atg2a, Atg2b, Atg3, Atg4a, Atg4c, Atg4d, Atg5,
Atg7, Atg9a, Atic, Atl1, Atl2, Atl3, Atm, Atmin, Atn1, Atoh7, Atoh8, Atosa, Atosb, Atox1, Atp10a, Atp10b, Atp10d, Atp11b, Atp11c, Atp13a2, Atp13a3, Atp13a4, Atp1a1, Atp1a3, Atp1b1,
Atp1b2, Atp1b3, Atp23, Atp2b1, Atp2b2, Atp2c1, Atp4a, Atp5f1a, Atp5f1b, Atp5f1c, Atp5f1d, Atp5f1e, Atp5mc2, Atp5mc3, Atp5mf, Atp5mg, Atp5mj, Atp5pb, Atp5pd, Atp5pf, Atp5po, Atp6ap1, Atp6ap2, Atp6v0a1, Atp6v0a4,
Atp6v0b, Atp6v0c, Atp6v0d1, Atp6v1a, Atp6v1b2, Atp6v1c1, Atp6v1c2, Atp6v1d, Atp6v1e1, Atp6v1e2, Atp6v1f, Atp6v1g2, Atp6v1h, Atp7a, Atp7b, Atp8a1, Atp8a2, Atp8b1, Atp8b2, Atp8b5, Atp9a, Atp9b, Atpaf1, Atpaf2, Atpsckmt,
Atr, Atraid, Atrip, Atrn, Atxn2, Atxn7, Atxn7l1, Atxn7l2, Atxn7l3, Atxn7l3b, AU040320, AU041133, Auh, Aup1, Aurka, Aurkaip1, Aurkb, Auts2, Avl9, Avpi1, AW146154, AW551984, AW554918, Axdnd1, Axin2,
Aym1, Azi2, Azin1, Azin2, B230104I21Rik, B230217C12Rik, B3galnt1, B3galnt2, B3galt1, B3galt2, B3galt4, B3galt5, B3galt6, B3galt9, B3gat2, B3gat3, B3glct, B3gnt2, B3gnt5, B3gnt7, B3gnt9, B4galnt4, B4galt1, B4galt2, B4galt3,
B4galt4, B4galt5, B4galt7, B9d1, Baalc, Babam1, Babam2, Bace1, Bad, Bag1, Bag4, Bag6, Bahcc1, Baiap2, Baiap2l1, Baiap3, Bak1, Bambi, Banp, Bap1, Bard1, Barx2, Basp1, Batf2, Bax,
Baz1a, Baz1b, Baz2a, Baz2b, BB014433, Bbc3, Bbip1, Bbof1, Bbox1, Bbs1, Bbs2, Bbs4, Bbs7, Bbs9, BC024139, BC024978, BC029722, BC034090, BC048562, BC049762, BC106179, Bcam, Bcan, Bcap31, Bcar3,
Bcas1, Bcas3, Bcat1, Bcat2, Bccip, Bcdin3d, Bche, Bckdha, Bckdhb, Bckdk, Bcl10, Bcl2l1, Bcl2l11, Bcl2l12, Bcl2l13, Bcl2l2, Bcl3, Bcl6, Bcl6b, Bcl7a, Bcl7b, Bcl7c, Bcl9, Bcl9l, Bclaf3,
Bco1, Bco2, Bcs1l, Bdh1, Bdh2, Bdkrb1, Bdnf, Becn1, Begain, Bend3, Bend5, Best1, Bet1, Bet1l, Bex1, Bfar, Bfsp2, Bgn, Bhlha15, Bhlhe40, Bhlhe41, Bicd1, Bicd2, Bicdl1, Bicdl2,
Bicral, Bin1, Birc2, Birc5, Birc6, Bivm, Blcap, Blm, Blmh, Bloc1s1, Bloc1s2, Bloc1s4, Bltp1, Blvra, Blvrb, Blzf1, Bmal1, Bmf, Bmp1, Bmp2k, Bmp3, Bmp7, Bmp8a, Bmper, Bmpr1a,
Bmpr1b, Bmyc, Bnc2, Bnip2, Bnip3l, Bod1, Bod1l, Bola1, Bola2, Bola3, Boll, Bop1, Bora, Borcs6, Borcs8, Bpgm, Bphl, Bpifa1, Bpifa3, Bpifb4, Bpnt1, Bpnt2, Braf, Brap, Brat1,
Brca1, Brca2, Brcc3, Brd1, Brd10, Brd2, Brd3, Brd4, Brd8, Brd9, Brf1, Brf2, Bri3, Bri3bp, Brinp2, Brinp3, Brk1, Brme1, Brms1, Brms1l, Brox, Brpf1, Brpf3, Brsk2, Bscl2,
Bsg, Bsn, Bspry, Bst1, Bsx, Btaf1, Btbd1, Btbd10, Btbd17, Btbd19, Btbd2, Btbd3, Btbd7, Btbd8, Btbd9, Btc, Btf3, Btg2, Btla, Btrc, Bub1, Bud13, Bud31, Bzw2, C130050O18Rik,
C1d, C1galt1, C1qa, C1ql3, C1ql4, C1qtnf2, C1qtnf5, C1qtnf6, C1rl, C2, C2cd2, C2cd3, C2cd4b, C2cd4c, C2cd4d, C2cd5, C8b, Ca11, Ca14, Ca2, Ca3, Ca7, Caap1, Cab39, Cabin1,
Cables1, Cables2, Cabp1, Cabyr, Cacfd1, Cacna1a, Cacna1b, Cacna1c, Cacna1e, Cacna1g, Cacna1s, Cacna2d1, Cacna2d2, Cacna2d3, Cacna2d4, Cacnb1, Cacnb2, Cacnb3, Cacng2, Cacng3, Cacng6, Cacng7, Cactin, Cacybp, Cad,
Cadm1, Cadm2, Cadm3, Cadm4, Cadps, Cage1, Calb1, Calca, Calcb, Calcoco1, Cald1, Calm1, Calm2, Calm3, Calml4, Calr, Calr3, Calr4, Caly, Camk1, Camk1d, Camk2a, Camk2b, Camk2n1, Camk2n2,
Camk4, Camkk2, Camkmt, Camkv, Caml, Camsap1, Camsap2, Camta1, Cand1, Cant1, Cap1, Capn1, Capn10, Capn3, Capn5, Capn6, Capn7, Capn8, Capns1, Caprin1, Caprin2, Caps2, Capza1, Capza2, Capzb,
Card10, Card11, Card19, Card9, Carf, Carhsp1, Carm1, Carmil1, Carnmt1, Carns1, Cars1, Cars2, Casc3, Cask, Caskin2, Casp2, Casp3, Casp6, Casp8ap2, Casp9, Casq1, Casq2, Cast, Castor2, Casz1,
Catip, Catsper1, Catsper2, Catsper4, Catsperd, Catspere2, Cav2, Cbarp, Cbfa2t2, Cbfa2t3, Cbl, Cblb, Cblc, Cbll1, Cbln1, Cbln3, Cbr1, Cbr3, Cbx5, Cbx6, Cbx7, Cbx8, Cc2d1a, Cc2d1b, Cc2d2a,
Ccar1, Ccar2, Ccbe1, Ccdc102a, Ccdc107, Ccdc110, Ccdc112, Ccdc117, Ccdc12, Ccdc122, Ccdc124, Ccdc126, Ccdc127, Ccdc13, Ccdc134, Ccdc136, Ccdc141, Ccdc146, Ccdc148, Ccdc149, Ccdc15, Ccdc150, Ccdc157, Ccdc159, Ccdc160,
Ccdc162, Ccdc167, Ccdc171, Ccdc174, Ccdc18, Ccdc181, Ccdc184, Ccdc185, Ccdc186, Ccdc187, Ccdc190, Ccdc24, Ccdc25, Ccdc28b, Ccdc30, Ccdc34, Ccdc38, Ccdc40, Ccdc47, Ccdc50, Ccdc51, Ccdc57, Ccdc59, Ccdc6, Ccdc60,
Ccdc62, Ccdc66, Ccdc69, Ccdc73, Ccdc74a, Ccdc77, Ccdc78, Ccdc83, Ccdc85a, Ccdc85b, Ccdc85c, Ccdc86, Ccdc87, Ccdc88a, Ccdc88c, Ccdc9, Ccdc90b, Ccdc91, Ccdc92, Ccdc92b, Ccdc93, Ccdc97, Ccdc9b, Ccin, Ccl2,
Ccl25, Ccl7, Ccm2, Ccn5, Ccna1, Ccna2, Ccnb1, Ccnc, Ccnd1, Ccnd2, Ccnd3, Ccndbp1, Ccne1, Ccne2, Ccnf, Ccng2, Ccnh, Ccni, Ccnj, Ccnjl, Ccnk, Ccnl1, Ccnl2, Ccno, Ccnq,
Ccnt1, Ccnt2, Ccny, Ccp110, Ccpg1, Ccr5, Ccs, Ccsap, Ccser2, Cct2, Cct3, Cct4, Cct5, Cct7, Cct8, Ccz1, Cd164, Cd164l2, Cd180, Cd1d1, Cd2, Cd248, Cd24a, Cd27, Cd274,
Cd276, Cd28, Cd2ap, Cd300ld3, Cd320, Cd36, Cd44, Cd46, Cd47, Cd55, Cd55b, Cd63, Cd72, Cd81, Cd82, Cd9, Cd99l2, Cda, Cdan1, Cdc123, Cdc14a, Cdc14b, Cdc16, Cdc20, Cdc20b,
Cdc25a, Cdc25b, Cdc25c, Cdc26, Cdc27, Cdc34, Cdc37, Cdc37l1, Cdc42, Cdc42bpa, Cdc42bpb, Cdc42ep3, Cdc42ep4, Cdc42se1, Cdc42se2, Cdc45, Cdc50a, Cdc5l, Cdc6, Cdc7, Cdc73, Cdca3, Cdca5, Cdca7l, Cdcp2,
Cdh1, Cdh10, Cdh11, Cdh13, Cdh15, Cdh18, Cdh2, Cdh22, Cdh23, Cdh24, Cdh4, Cdh7, Cdhr1, Cdhr3, Cdhr5, Cdin1, Cdip1, Cdipt, Cdiptos, Cdk1, Cdk10, Cdk11b, Cdk12, Cdk13, Cdk16,
Cdk17, Cdk19, Cdk2, Cdk20, Cdk2ap1, Cdk2ap2, Cdk4, Cdk5, Cdk5r1, Cdk5r2, Cdk5rap2, Cdk5rap3, Cdk6, Cdk7, Cdk8, Cdk9, Cdkal1, Cdkl1, Cdkl2, Cdkl3, Cdkl5, Cdkn1b, Cdkn2a, Cdkn2aip, Cdkn2b,
Cdkn2d, Cdnf, Cdon, Cdpf1, Cdr2, Cdr2l, Cds2, Cdt1, Cdv3, Cdyl, Cebpd, Cebpg, Cebpz, Cebpzos, Cecr2, Celf1, Celf2, Celf3, Celf4, Celf6, Celsr1, Celsr2, Celsr3, Cemip, Cemip2,
Cenatac, Cend1, Cenpb, Cenpc1, Cenpe, Cenpf, Cenph, Cenpi, Cenpk, Cenpl, Cenpn, Cenpp, Cenpt, Cenpu, Cenpw, Cenpx, Cep104, Cep112, Cep120, Cep126, Cep128, Cep131, Cep135, Cep152, Cep170,
Cep19, Cep192, Cep250, Cep290, Cep295, Cep350, Cep41, Cep57, Cep57l1, Cep63, Cep68, Cep70, Cep72, Cep76, Cep78, Cep83, Cep85, Cep85l, Cep89, Cep95, Cep97, Cept1, Cer1, Cercam, Cerkl,
Cers1, Cers2, Cers5, Cers6, Cert1, Cetn3, Cfap119, Cfap144, Cfap157, Cfap184, Cfap20, Cfap20dc, Cfap210, Cfap251, Cfap298, Cfap300, Cfap410, Cfap44, Cfap45, Cfap46, Cfap47, Cfap52, Cfap53, Cfap54, Cfap58,
Cfap61, Cfap69, Cfap73, Cfap74, Cfap77, Cfap97, Cfap97d1, Cfap97d2, Cfdp1, Cfl1, Cfl2, Cflar, Cggbp1, Cgn, Cgnl1, Cgref1, Cgrrf1, Ch25h, Chac1, Chac2, Chadl, Chaf1a, Chaf1b, Champ1, Chchd1,
Chchd2, Chchd3, Chchd4, Chchd5, Chchd6, Chchd7, Chd1, Chd1l, Chd2, Chd3, Chd4, Chd5, Chd7, Chd8, Chd9, Chek1, Chek2, Cherp, Chfr, Chga, Chi3l1, Chic1, Chid1, Chka, Chkb,
Chl1, Chmp2a, Chmp3, Chmp4b, Chmp5, Chmp6, Chmp7, Chn1, Chn2, Chordc1, Chp1, Chpf, Chpf2, Chpt1, Chrac1, Chrd, Chrdl1, Chrdl2, Chrm3, Chrna4, Chrna5, Chrnb2, Chrnb4, Chrnd, Chrng,
Chst11, Chst12, Chst15, Chst3, Chst7, Chsy1, Chtop, Chuk, Churc1, Ciao1, Ciao2a, Ciao3, Ciapin1, Cib1, Cib3, Cib4, Cibar1, Cibar2, Cic, Cidea, Cilk1, Cilp, Cimap1c, Cimap3, Cimip2b,
Cimip2c, Cimip5, Cinp, Cip2a, Cipc, Cirbp, Cirsr, Cisd1, Cisd2, Cisd3, Cit, Cited1, Cited2, Ciz1, Ckap2, Ckap2l, Ckap5, Ckb, Cklf, Cks1b, Cks2, Clasp1, Clasp2, Clasrp, Clba1,
Clcc1, Clcn1, Clcn2, Clcn3, Clcn5, Clcn6, Clcn7, Clcnkb, Cldn1, Cldn11, Cldn12, Cldn23, Cldn3, Cldn34c1, Cldn4, Cldn7, Cldnd1, Clec12a, Clec16a, Clec2d, Clec2l, Clec3b, Clgn, Clic1, Clic4,
Clic5, Clint1, Clip1, Clip2, Clip3, Clk2, Clk4, Cln3, Cln6, Cln8, Clns1a, Clp1, Clpb, Clpp, Clptm1, Clptm1l, Clrn1, Clstn1, Clstn3, Clta, Cltb, Clu, Cluh, Clxn, Clybl,
Cmah, Cmas, Cmc1, Cmc2, Cmc4, Cmip, Cmklr1, Cmpk1, Cmpk2, Cmss1, Cmtm5, Cmtm7, Cmtm8, Cmtr1, Cmtr2, Cmya5, Cnbd2, Cndp2, Cnep1r1, Cnih1, Cnih2, Cnih3, Cnih4, Cnksr1, Cnksr2,
Cnksr3, Cnn3, Cnnm1, Cnnm2, Cnnm3, Cnot1, Cnot10, Cnot11, Cnot12, Cnot2, Cnot3, Cnot4, Cnot6l, Cnot7, Cnot8, Cnot9, Cnp, Cnppd1, Cnpy1, Cnpy2, Cnpy4, Cnr1, Cnr2, Cnst, Cntd1,
Cntn1, Cntn2, Cntn4, Cntn6, Cntnap1, Cntnap2, Cntnap3, Cntrl, Cntrob, Coa3, Coa4, Coa5, Coa7, Coasy, Cog1, Cog2, Cog5, Cog6, Col11a1, Col12a1, Col15a1, Col16a1, Col17a1, Col19a1, Col1a1,
Col27a1, Col2a1, Col4a2, Col4a3, Col4a4, Col6a5, Col7a1, Col8a1, Col9a2, Col9a3, Colec11, Colgalt1, Colgalt2, Commd1, Commd10, Commd1b, Commd2, Commd3, Commd5, Commd6, Commd7, Commd9, Comp, Comtd1, Cop1,
Copa, Copb2, Copg1, Copg2, Coprs, Cops2, Cops4, Cops6, Cops7a, Cops7b, Cops8, Cops9, Copz1, Coq10b, Coq2, Coq4, Coq5, Coq6, Coq8b, Coq9, Coro1a, Coro1c, Coro2b, Coro6, Coro7,
Cotl1, Cox15, Cox16, Cox17, Cox18, Cox19, Cox20, Cox4i1, Cox5a, Cox5b, Cox5b-ps, Cox6a1, Cox6b1, Cox6b2, Cox6c, Cox7a2, Cox7a2l, Cox7c, Cox8a, Cox8b, Coxfa4, Cp, Cpa6, Cpap, Cpd,
Cpe, Cpeb1, Cpeb2, Cpeb3, Cpeb4, Cped1, Cplane1, Cplx1, Cpm, Cpn1, Cpn2, Cpne1, Cpne2, Cpne3, Cpne5, Cpne8, Cpne9, Cpq, Cpsf1, Cpsf2, Cpsf3, Cpsf4l, Cpsf6, Cpt1b, Cpt2,
Cptp, Cr2, Crabp2, Cracd, Cracr2a, Cracr2b, Cramp1, Crb1, Crb3, Crbn, Creb1, Creb3, Creb3l1, Creb3l2, Creb5, Crebl2, Crebrf, Crebzf, Creg1, Creld1, Creld2, Crem, Crhr1, Crip2, Crisp4,
Crk, Crkl, Crlf2, Crlf3, Crls1, Crmp1, Crnkl1, Crocc, Crot, Crp, Crtac1, Crtc1, Crtc2, Crtc3, Cryab, Cryba1, Crybb1, Crybb3, Crybg1, Crybg2, Cryl1, Cryz, Cryzl1, Cryzl2, Cs,
Csdc2, Csde1, Cse1l, Csf1, Csgalnact2, Csmd1, Csnk1a1, Csnk1d, Csnk1g1, Csnk1g2, Csnk1g3, Csnk2a1, Csnk2a2, Csnk2b, Cspg5, Cspp1, Csrnp2, Csrp1, Cst3, Cstad, Cstb, Cstf1, Cstf2, Cstf3, Ctbp1,
Ctbp2, Ctbs, Ctc1, Ctcf, Ctdp1, Ctdsp1, Ctdsp2, Ctdspl, Ctdspl2, Ctf1, Cth, Ctnna1, Ctnna2, Ctnnal1, Ctnnb1, Ctnnbl1, Ctnnd1, Ctnnd2, Ctps1, Ctsa, Ctsb, Ctsc, Ctsd, Ctsh, Ctsl,
Ctso, Ctsw, Cttn, Ctu1, Ctu2, Ctxn1, Ctxn3, Ctxnd1, Cuedc1, Cul2, Cul4a, Cul5, Cul7, Cul9, Cuta, Cux1, Cux2, Cwc15, Cwc25, Cwc27, Cx3cl1, Cxcl11, Cxcl14, Cxcl17, Cxcr4,
Cxxc1, Cxxc4, Cyb561, Cyb561a3, Cyb561d1, Cyb561d2, Cyb5b, Cyb5d1, Cyb5r2, Cyb5r3, Cyb5r4, Cyb5rl, Cyba, Cybc1, Cyc1, Cycs, Cyfip2, Cygb, Cyhr1, Cyld, Cyp11a1, Cyp1b1, Cyp20a1, Cyp26a1, Cyp27a1,
Cyp2j13, Cyp2j9, Cyp2r1, Cyp2s1, Cyp2u1, Cyp39a1, Cyp46a1, Cyp4f13, Cyp4f14, Cyp4f17, Cyp4f40, Cyp51, Cyren, Cyrib, Cystm1, Cyth1, Cyth2, Cyth3, Cytip, Czib, D030025P21Rik, D130043K22Rik, D16Ertd472e, D17H6S53E, D2hgdh,
D3Ertd751e, D430019H16Rik, D5Ertd579e, D630036H23Rik, D630045J12Rik, D7Ertd443e, D8Ertd738e, D930020B18Rik, Daam1, Dab1, Dab2, Dab2ip, Dact3, Dad1, Dag1, Dagla, Daglb, Dalrd3, Dand5, Dap, Dapk1, Dapk2, Dapk3, Dapp1, Dars1,
Dars2, Daxx, Dazap1, Dazap2, Dbf4, Dbi, Dbil5, Dbn1, Dbndd1, Dbndd2, Dbp, Dbpht2, Dbr1, Dbt, Dcaf10, Dcaf12, Dcaf13, Dcaf15, Dcaf17, Dcaf5, Dcaf6, Dcaf7, Dcaf8, Dcakd, Dcbld2,
Dcc, Dcdc2a, Dcdc2b, Dclk1, Dclk2, Dclre1a, Dclre1c, Dcp1a, Dcp1b, Dcp2, Dcph1, Dcps, Dcst1, Dctn1, Dctn2, Dctn3, Dctn5, Dctn6, Dctpp1, Dcun1d1, Dcun1d2, Dcun1d3, Dcun1d4, Dcun1d5, Dcxr,
Ddah1, Ddah2, Ddb1, Ddb2, Ddc, Ddhd1, Ddhd2, Ddi2, Ddias, Ddit3, Ddit4, Ddit4l, Ddn, Ddost, Ddr1, Ddrgk1, Ddt, Ddx17, Ddx18, Ddx19a, Ddx19b, Ddx20, Ddx23, Ddx24, Ddx25,
Ddx27, Ddx31, Ddx39a, Ddx3x, Ddx41, Ddx42, Ddx43, Ddx46, Ddx47, Ddx50, Ddx52, Ddx54, Ddx55, Ddx56, Ddx59, Ddx6, Deaf1, Decr2, Dedd, Dedd2, Def6, Def8, Defb42, Degs1, Degs1l,
Dennd10, Dennd11, Dennd1a, Dennd1b, Dennd2a, Dennd2b, Dennd2c, Dennd4b, Dennd4c, Dennd5a, Dennd6a, Dennd6b, Denr, Depdc1a, Depdc1b, Depp1, Dera, Derl1, Derl3, Des, Desi2, Det1, Dexi, Dffb, Dgat1,
Dgat2, Dgcr2, Dgcr6, Dgcr8, Dgkb, Dgkd, Dgkg, Dgkh, Dgkq, Dgkz, Dglucy, Dguok, Dhcr7, Dhodh, Dhrs11, Dhrs13, Dhrs7, Dhrs7b, Dhrs9, Dhtkd1, Dhx15, Dhx16, Dhx29, Dhx30, Dhx32,
Dhx33, Dhx34, Dhx35, Dhx36, Dhx37, Dhx38, Dhx40, Dhx8, Dhx9, Diablo, Diaph1, Diaph2, Diaph3, Dicer1, Dido1, Dip2a, Dip2b, Dipk1b, Dipk1c, Dipk2a, Diras1, Diras2, Dis3, Dis3l, Dis3l2,
Disc1, Disp1, Disp2, Disp3, Dixdc1, Dkc1, Dkk3, Dlat, Dld, Dlec1, Dleu7, Dlg1, Dlg2, Dlg3, Dlg4, Dlg5, Dlgap1, Dlgap2, Dlgap3, Dlgap4, Dlgap5, Dll1, Dll3, Dll4, Dlst,
Dlx2, Dmac2l, Dmap1, Dmd, Dmkn, Dmp1, Dmpk, Dmrta1, Dmrta2, Dmrtb1, Dmtf1, Dmtn, Dmwd, Dmxl1, Dna2, Dnaaf1, Dnaaf10, Dnaaf11, Dnaaf19, Dnaaf2, Dnaaf3, Dnaaf4, Dnaaf5, Dnah14, Dnah17,
Dnah2, Dnah7b, Dnah9, Dnai1, Dnai2, Dnai3, Dnai4, Dnai7, Dnaja1, Dnaja2, Dnajb1, Dnajb11, Dnajb12, Dnajb14, Dnajb3, Dnajb4, Dnajb5, Dnajb6, Dnajb9, Dnajc1, Dnajc10, Dnajc11, Dnajc12, Dnajc13, Dnajc14,
Dnajc16, Dnajc17, Dnajc19, Dnajc2, Dnajc21, Dnajc22, Dnajc24, Dnajc28, Dnajc3, Dnajc4, Dnajc5, Dnajc7, Dnajc8, Dnajc9, Dnal1, Dnal4, Dnali1, Dnase1l1, Dnase2a, Dner, Dnhd1, Dnlz, Dnm1, Dnm2, Dnm3,
Dnmt1, Dnmt3a, Dnmt3b, Dnpep, Dnph1, Dnttip1, Dnttip2, Doc2a, Dock10, Dock11, Dock4, Dock6, Dock9, Dohh, Dok5, Dok6, Dok7, Dolk, Dolpp1, Donson, Dop1a, Dop1b, Dot1l, Dpcd, Dpf1,
Dpf2, Dph1, Dph3, Dph5, Dph6, Dph7, Dpm1, Dpm2, Dpp10, Dpp3, Dpp4, Dpp6, Dpp7, Dpp8, Dpp9, Dpy19l3, Dpy19l4, Dpy30, Dpyd, Dpysl2, Dpysl3, Dpysl4, Dr1, Dram1, Drap1,
Draxin, Drc1, Drc10, Drc11, Drc2, Drc3, Drc8, Drd1, Drg1, Drg2, Drp2, Dscam, Dscc1, Dsel, Dsg2, Dst, Dstn, Dstyk, Dtd1, Dtd2, Dthd1, Dtl, Dtna, Dtwd1, Dtx1,
Dtx3, Dtx3l, Dtx4, Dtymk, Duox2, Duoxa1, Duoxa2, Dus1l, Dus2, Dus4l, Dusp1, Dusp10, Dusp11, Dusp12, Dusp13, Dusp15, Dusp16, Dusp18, Dusp19, Dusp23, Dusp26, Dusp28, Dusp3, Dusp6, Dusp7,
Dusp8, Dut, Dux, Dvl3, Dxo, Dydc1, Dym, Dync1i2, Dync1li1, Dync1li2, Dync2h1, Dync2i1, Dync2li1, Dynll1, Dynll2, Dynlrb2, Dynlt1, Dynlt2b, Dynlt3, Dyrk1a, Dyrk1b, Dyrk2, Dyrk3, Dysf, Dzank1,
Dzip1, Dzip1l, Dzip3, E030025P04Rik, E030030I06Rik, E130114P18Rik, E2f1, E2f2, E2f3, E2f4, E2f7, E2f8, E4f1, Eaf2, Eapp, Ears2, Ebag9, Ebf1, Ebf2, Ebpl, Ece1, Ece2, Ecel1, Ech1, Echdc1,
Echdc2, Eci1, Eci2, Ecm2, Ecpas, Ecrg4, Ecscr, Ect2, Eda, Edar, Edaradd, Edc4, Edem2, Edem3, Edf1, Ednra, Ednrb, Edrf1, Eea1, Eed, Eef1a1, Eef1a2, Eef1akmt1, Eef1akmt2, Eef1akmt3,
Eef1akmt4, Eef1b2, Eef1d, Eef1g, Eef2, Eef2k, Eef2kmt, Eefsec, Eeig1, Eeig2, Eepd1, Efcab11, Efcab14, Efcab9, Efcc1, Efemp2, Efhb, Efhc1, Efhd2, Efl1, Efnb1, Efr3a, Efr3b, Efs, Eftud2,
Egf, Egfem1, Egfl7, Egflam, Egfr, Egln1, Egln2, Egln3, Egr1, Egr2, Ehbp1, Ehd1, Ehd3, Ehd4, Ehf, Ehhadh, Ehmt1, Ehmt2, Ei24, Eid2, Eid2b, Eif1, Eif1a, Eif2a, Eif2ak1,
Eif2ak3, Eif2ak4, Eif2b2, Eif2b3, Eif2b4, Eif2d, Eif2s1, Eif2s2, Eif3a, Eif3b, Eif3c, Eif3e, Eif3f, Eif3g, Eif3h, Eif3i, Eif3j1, Eif3k, Eif3l, Eif4a1, Eif4a2, Eif4a3, Eif4b, Eif4e, Eif4e2,
Eif4e3, Eif4ebp1, Eif4ebp2, Eif4enif1, Eif4g1, Eif4g2, Eif4g3, Eif4h, Eif5, Eif5a, Eif5a2, Eif5b, Eif6, Eipr1, Elac2, Elapor1, Elapor2, Elavl1, Elavl2, Elavl3, Elavl4, Elf2, Elf3, Elf4, Elf5,
Elfn2, Elk1, Ell, Ell2, Elmo1, Elmo2, Elmo3, Elmod1, Elmod2, Elmod3, Eln, Eloa, Eloc, Elovl1, Elovl2, Elovl4, Elovl5, Elovl6, Elovl7, Elp1, Elp2, Elp3, Elp4, Elp6, Emc1,
Emc10, Emc3, Emc4, Emc6, Emc7, Emc8, Emd, Eme1, Eme2, Emg1, Emid1, Emilin1, Eml1, Eml2, Eml6, Emp1, Emsy, Emx2, En2, Enah, Enc1, Endod1, Endog, Endou, Endov,
Eng, Enkd1, Eno1, Enoph1, Enox1, Enpp3, Enpp4, Enpp5, Enpp6, Ensa, Entpd1, Entpd2, Entpd5, Entpd6, Entpd7, Entr1, Entrep3, Eny2, Eogt, Eomes, Ep300, Ep400, Epb41, Epb41l1, Epb41l2,
Epb41l4a, Epb41l4b, Epb41l5, Epb42, Epc1, Epc2, Epcam, Epdr1, Epg5, Epha10, Epha3, Epha4, Epha5, Epha6, Epha7, Ephb1, Ephb3, Ephb6, Ephx1, Ephx4, Epm2a, Epn1, Epn3, Epo, Epop,
Epor, Eprs1, Eps15l1, Eps8, Eps8l2, Eral1, Erbb3, Erbb4, Erc1, Erc2, Ercc1, Ercc2, Ercc3, Ercc4, Ercc6, Ercc6l2, Erfe, Erg28, Ergic1, Ergic3, Erh, Eri3, Erich1, Erich2, Erich3,
Erich5, Erich6, Erlec1, Erlin1, Erln, Ermap, Ermp1, Ern1, Ero1a, Ero1b, Erp29, Erp44, Esco1, Esco2, Esd, Esf1, Esp4, Espn, Esr1, Esr2, Esrp2, Esrra, Esrrg, Esyt1, Esyt2,
Esyt3, Etaa1, Etf1, Etfb, Etfdh, Etfrf1, Etl4, Etnk1, Etnk2, Ets1, Etv1, Etv4, Etv5, Etv6, Eva1b, Eva1c, Evc, Evc2, Evi2a, Evi2b, Evi5, Evi5l, Evl, Ewsr1, Exd1,
Exd2, Exo5, Exoc1, Exoc1l, Exoc2, Exoc3, Exoc3l4, Exoc4, Exoc5, Exoc6, Exoc7, Exoc8, Exosc1, Exosc2, Exosc4, Exosc5, Exosc7, Exosc8, Exosc9, Exph5, Ext2, Extl3, Eya1, Eya2, Eya4,
Ezh1, Ezhip, Ezr, F11r, F2r, F2rl1, F2rl2, F3, F7, F8, F830045P16Rik, Fa2h, Faah, Faap100, Faap20, Faap24, Fabp5, Fabp7, Fadd, Fads1, Fads2, Faf1, Faf2, Fah, Fahd1,
Fahd2a, Faim, Faim2, Fam110a, Fam110b, Fam111a, Fam117b, Fam120b, Fam120c, Fam131a, Fam133b, Fam135a, Fam135b, Fam13a, Fam13c, Fam149a, Fam151b, Fam161b, Fam162a, Fam163b, Fam167a, Fam168a, Fam168b, Fam169b, Fam171a1,
Fam171a2, Fam171b, Fam174a, Fam174c, Fam178b, Fam181a, Fam181b, Fam184a, Fam184b, Fam185a, Fam187b, Fam193a, Fam204a, Fam20a, Fam20b, Fam20c, Fam216a, Fam219a, Fam219b, Fam220a, Fam221a, Fam221b, Fam222a, Fam222b, Fam227b,
Fam229a, Fam229b, Fam234a, Fam241b, Fam3a, Fam3c, Fam43a, Fam47e, Fam50b, Fam53b, Fam53c, Fam72a, Fam76a, Fam76b, Fam78a, Fam8a1, Fam90a1b, Fam91a1, Fam98a, Fam98b, Fan1, Fanca, Fancb, Fancc, Fancd2,
Fancg, Fanci, Fank1, Far1, Far2, Farp1, Farp2, Farsa, Fas, Fasl, Fasn, Fastk, Fastkd1, Fastkd5, Fat1, Fate1, Fau, Faxc, Fbf1, Fbh1, Fbl, Fblim1, Fbll1, Fbln1, Fbln7,
Fbn1, Fbn2, Fbp2, Fbrsl1, Fbxl12, Fbxl13, Fbxl14, Fbxl16, Fbxl17, Fbxl18, Fbxl19, Fbxl2, Fbxl20, Fbxl3, Fbxl5, Fbxl7, Fbxl9, Fbxo16, Fbxo17, Fbxo21, Fbxo22, Fbxo28, Fbxo30, Fbxo31, Fbxo33,
Fbxo34, Fbxo36, Fbxo38, Fbxo40, Fbxo41, Fbxo45, Fbxo46, Fbxo48, Fbxo5, Fbxo6, Fbxo7, Fbxo9, Fbxw10, Fbxw11, Fbxw17, Fbxw2, Fbxw4, Fbxw7, Fbxw9, Fcho1, Fcho2, Fchsd1, Fchsd2, Fcmr, Fcor,
Fdft1, Fdps, Fdx1, Fdxacb1, Fdxr, Fech, Fem1a, Fem1b, Fem1c, Fen1, Fer1l6, Ferry3, Fez1, Fez2, Fezf1, Fgd2, Fgd3, Fgd4, Fgd5, Fgd6, Fgf1, Fgf14, Fgf15, Fgf18, Fgf20,
Fgf21, Fgf22, Fgf9, Fgfr1, Fgfr2, Fgfr3, Fgfrl1, Fggy, Fh1, Fhad1, Fhdc1, Fhip1a, Fhip1b, Fhip2a, Fhit, Fhl1, Fhl2, Fhod1, Ficd, Fig4, Fign, Fignl1, Filip1, Filip1l, Fip1l1,
Fis1, Fitm1, Fitm2, Fkbp14, Fkbp15, Fkbp1a, Fkbp2, Fkbp3, Fkbp4, Fkbp5, Fkbp7, Fkbp8, Fkbpl, Fktn, Flcn, Flna, Flnb, Flot1, Flot2, Flrt3, Flt3l, Flvcr1, Flywch1, Fmc1, Fmn1,
Fmn2, Fmnl1, Fmnl3, Fmo1, Fmr1, Fn1, Fn3k, Fn3krp, Fnbp1, Fnbp1l, Fnbp4, Fndc1, Fndc11, Fndc3a, Fndc3b, Fndc3c1, Fndc7, Fnip2, Fntb, Focad, Folr1, Fos, Fosb, Fosl1, Foxa1,
Foxa3, Foxb2, Foxc2, Foxd2, Foxi3, Foxj1, Foxj3, Foxk1, Foxk2, Foxl2, Foxn2, Foxn3, Foxo1, Foxo4, Foxo6, Foxp1, Foxp2, Foxp4, Foxr2, Foxred1, Foxred2, Foxs1, Fpgs, Fpgt, Fra10ac1,
Fras1, Frat1, Frat2, Frg2f1, Frmd4a, Frmd4b, Frmd5, Frmd6, Frmpd1, Frmpd4, Frs2, Fry, Fryl, Frzb, Fscn1, Fsd1l, Fstl3, Fstl4, Fstl5, Ftdc1, Fth1, Fto, Ftsj3, Fubp1, Fubp3,
Fuca1, Fuca2, Fundc1, Fundc2, Fuom, Furin, Fus, Fut1, Fut10, Fut4, Fut8, Fut9, Fuz, Fxn, Fxr2, Fxyd6, Fyn, Fyttd1, Fzd1, Fzd10, Fzd2, Fzd3, Fzd4, Fzd5, Fzd6,
Fzd9, Fzr1, G0s2, G2e3, G3bp1, G3bp2, G6pdx, Gaa, Gab1, Gab2, Gabarapl1, Gabarapl2, Gabpa, Gabpb1, Gabpb2, Gabra2, Gabra5, Gabrg1, Gabrg3, Gabrr2, Gad1, Gadd45a, Gadd45b, Gadd45g, Gak,
Gal3st1, Gale, Galk1, Galk2, Galns, Galnt1, Galnt10, Galnt13, Galnt15, Galnt16, Galnt17, Galnt18, Galnt2, Galnt4, Galnt6, Galntl6, Galp, Galr3, Gamt, Gan, Ganab, Ganc, Gapdh, Gapdhs, Gapvd1,
Gar1, Garem1, Garem2, Garin1a, Garin1b, Garin2, Garin3, Garin5a, Garre1, Gars1, Gas1, Gas2, Gas2l1, Gas7, Gask1a, Gata2, Gata3, Gata5, Gatad1, Gatad2a, Gatad2b, Gatb, Gatc, Gatd1, Gatd3a,
Gatm, Gba2, Gbe1, Gbf1, Gbp11, Gbp4, Gbp5, Gbp6, Gbp7, Gbx2, Gca, Gcat, Gcc1, Gcc2, Gcdh, Gcfc2, Gcgr, Gck, Gclm, Gcn1, Gcnt2, Gcnt4, Gcnt7, Gcsh, Gda,
Gdap1l1, Gdap2, Gde1, Gdf1, Gdf6, Gdi1, Gdi2, Gdpd1, Gdpd2, Gdpd4, Gdpd5, Gdpgp1, Gem, Gemin2, Gemin4, Gemin6, Gemin8, Gen1, Get1, Get3, Get4, Gfap, Gfer, Gfm2, Gfod1,
Gfod2, Gfpt1, Gfpt2, Gfra1, Gfra2, Gfra4, Gfus, Gga1, Gga2, Gga3, Ggact, Ggct, Ggh, Ggnbp1, Ggps1, Ggt5, Ggt7, Ghdc, Ghitm, Ghr, Ghrh, Gid4, Gid8, Ginm1, Gins1,
Gins2, Gins3, Gins4, Gipc1, Gipc2, Gipr, Git1, Git2, Gja4, Gjb2, Gjb3, Gjc2, Gjc3, Gjd2, Gk5, Gkap1, Glb1, Glb1l, Glb1l2, Glcci1, Gldc, Gle1, Glg1, Gli2, Glipr2,
Glis1, Glis2, Glis3, Glmn, Glo1, Glra1, Glra3, Glrb, Glrx, Glrx2, Glrx3, Gls, Gls2, Glt28d2, Glt6d2, Glt8d1, Glt8d2, Gltp, Glud1, Glul, Glyr1, Gm10190, Gm10295, Gm10308, Gm10392
